# nonhomologous end joining complex

Organism: Xenopus laevis
Source: Gene Ontology annotations
Aspect: cellular component
Evidence codes: ISS sequence or structural similarity

A protein complex that plays a role in DNA double-strand break repair via nonhomologous end joining. Such complexes typically contain a specialized DNA ligase (e.g. Lig4 in eukaryotes) and one or more proteins that bind to DNA ends.

Genes annotated directly (1):
- prkdc.L (protein kinase, DNA-activated, catalytic subunit L homeolog): part of, ISS

Further genes annotated to more specific terms (1):
xrcc4.L

Identifier: GO:0070419
Synonyms: NHEJ complex; non-homologous end joining complex
Parent terms: is a intracellular protein-containing complex; is a DNA repair complex
Child terms with annotated genes: DNA-dependent protein kinase-DNA ligase 4 complex (1)
